GPCR downstream signalling
Homo sapiens, miEAA, miRPathDB Reactome mature

microRNAs (10):
hsa-miR-1178-3p hsa-miR-126-3p hsa-miR-1268a hsa-miR-1268b hsa-miR-146a-5p hsa-miR-335-5p hsa-miR-4632-3p hsa-miR-5089-3p hsa-miR-585-3p hsa-miR-628-3p
